Organism: Homo sapiens
Source: miEAA, GO Annotations indirect mature

microRNAs (550):
hsa-miR-339-5p, hsa-miR-6835-5p, hsa-miR-1251-3p, hsa-miR-6852-5p, hsa-miR-4670-3p, hsa-miR-370-3p, hsa-miR-6737-5p, hsa-miR-3666, hsa-miR-548ay-3p, hsa-miR-4784, hsa-miR-3184-5p, hsa-miR-8057, hsa-miR-22-3p, hsa-miR-3654, hsa-miR-4779, hsa-miR-378a-3p, hsa-miR-567, hsa-miR-10a-5p, hsa-miR-6893-3p, hsa-miR-16-5p, hsa-miR-454-3p, hsa-miR-8070, hsa-miR-133b, hsa-miR-5591-5p, hsa-miR-934,
hsa-miR-2116-3p, hsa-miR-371b-3p, hsa-miR-6732-3p, hsa-miR-556-5p, hsa-miR-935, hsa-let-7i-5p, hsa-miR-29b-3p, hsa-miR-1224-3p, hsa-miR-3155a, hsa-miR-193b-3p, hsa-miR-1252-3p, hsa-miR-3155b, hsa-miR-204-5p, hsa-miR-6840-3p, hsa-miR-4772-3p, hsa-miR-188-5p, hsa-miR-761, hsa-miR-6516-5p, hsa-miR-939-5p, hsa-miR-518f-5p, hsa-miR-143-5p, hsa-miR-3661, hsa-miR-210-3p, hsa-miR-6871-5p, hsa-miR-302c-5p,
hsa-miR-195-5p, hsa-miR-301a-3p, hsa-miR-122b-3p, hsa-miR-3918, hsa-miR-186-5p, hsa-miR-155-5p, hsa-miR-154-5p, hsa-miR-216a-5p, hsa-miR-3120-3p, hsa-miR-4712-5p, hsa-miR-100-5p, hsa-miR-7152-5p, hsa-miR-3651, hsa-miR-770-5p, hsa-miR-140-3p, hsa-miR-29a-5p, hsa-miR-4255, hsa-miR-640, hsa-miR-6791-3p, hsa-miR-1322, hsa-miR-185-5p, hsa-miR-6843-3p, hsa-miR-6778-3p, hsa-miR-6825-5p, hsa-miR-3152-5p,
hsa-miR-520h, hsa-miR-3150b-3p, hsa-miR-24-3p, hsa-miR-377-5p, hsa-miR-330-3p, hsa-miR-211-5p, hsa-miR-1343-5p, hsa-miR-5006-3p, hsa-miR-3690, hsa-miR-7152-3p, hsa-miR-6880-5p, hsa-miR-208b-5p, hsa-miR-6858-3p, hsa-miR-6895-3p, hsa-miR-6785-5p, hsa-miR-518d-5p, hsa-miR-6889-5p, hsa-miR-1912-3p, hsa-miR-6779-3p, hsa-miR-3679-3p, hsa-miR-7160-5p, hsa-miR-4689, hsa-miR-3074-5p, hsa-miR-1468-3p, hsa-miR-378i,
hsa-miR-5589-3p, hsa-miR-5189-3p, hsa-miR-7153-5p, hsa-miR-548as-3p, hsa-miR-3619-5p, hsa-miR-6877-5p, hsa-miR-4747-5p, hsa-miR-221-3p, hsa-miR-6879-5p, hsa-miR-7158-5p, hsa-miR-573, hsa-miR-145-3p, hsa-miR-6131, hsa-miR-548f-5p, hsa-miR-4713-5p, hsa-miR-504-3p, hsa-miR-4714-5p, hsa-miR-215-5p, hsa-miR-10b-3p, hsa-miR-3689b-3p, hsa-miR-509-3-5p, hsa-miR-4677-5p, hsa-miR-6819-5p, hsa-miR-4706, hsa-miR-5698,
hsa-miR-1277-5p, hsa-miR-876-5p, hsa-miR-23a-5p, hsa-miR-367-3p, hsa-miR-663a, hsa-miR-623, hsa-miR-1243, hsa-miR-6876-5p, hsa-miR-4676-5p, hsa-miR-4773, hsa-miR-4446-3p, hsa-miR-4524a-3p, hsa-miR-4458, hsa-miR-4651, hsa-miR-3662, hsa-miR-548t-5p, hsa-miR-6507-5p, hsa-miR-130a-3p, hsa-miR-29b-2-5p, hsa-miR-2116-5p, hsa-miR-137-3p, hsa-miR-107, hsa-miR-421, hsa-miR-519b-5p, hsa-miR-519a-3p,
hsa-let-7c-5p, hsa-miR-8076, hsa-miR-6823-5p, hsa-miR-548ap-3p, hsa-miR-576-3p, hsa-miR-7110-5p, hsa-miR-30b-3p, hsa-miR-548at-3p, hsa-miR-5011-5p, hsa-miR-6787-3p, hsa-miR-1183, hsa-miR-6827-5p, hsa-miR-15b-5p, hsa-miR-28-5p, hsa-miR-4514, hsa-miR-8061, hsa-miR-192-3p, hsa-miR-3611, hsa-miR-6773-3p, hsa-miR-4725-5p, hsa-miR-3119, hsa-miR-765, hsa-miR-148a-3p, hsa-miR-6748-3p, hsa-miR-23b-3p,
hsa-miR-4284, hsa-miR-6747-5p, hsa-let-7a-5p, hsa-miR-4790-3p, hsa-miR-891a-3p, hsa-miR-518a-5p, hsa-miR-939-3p, hsa-miR-524-5p, hsa-miR-6513-3p, hsa-miR-6803-5p, hsa-miR-4501, hsa-miR-422a, hsa-miR-548ah-5p, hsa-miR-3135b, hsa-miR-575, hsa-miR-6507-3p, hsa-miR-891b, hsa-miR-124-3p, hsa-miR-3167, hsa-miR-30e-5p, hsa-miR-1226-5p, hsa-miR-5699-3p, hsa-miR-21-3p, hsa-miR-1914-5p, hsa-miR-527,
hsa-miR-378b, hsa-miR-6879-3p, hsa-miR-1272, hsa-miR-4523, hsa-miR-607, hsa-miR-3689a-3p, hsa-miR-202-3p, hsa-miR-590-3p, hsa-miR-581, hsa-miR-4524a-5p, hsa-miR-6779-5p, hsa-miR-519c-3p, hsa-miR-92a-3p, hsa-miR-3616-3p, hsa-miR-3929, hsa-miR-133a-5p, hsa-miR-503-5p, hsa-miR-4507, hsa-miR-4755-5p, hsa-miR-497-5p, hsa-let-7f-5p, hsa-miR-7843-5p, hsa-miR-98-5p, hsa-miR-6787-5p, hsa-miR-4300,
hsa-miR-637, hsa-miR-6842-5p, hsa-miR-6778-5p, hsa-miR-7159-3p, hsa-miR-146a-5p, hsa-miR-5093, hsa-miR-149-5p, hsa-miR-224-5p, hsa-miR-3686, hsa-miR-190a-3p, hsa-miR-4468, hsa-miR-424-5p, hsa-miR-4524b-5p, hsa-miR-3191-3p, hsa-miR-29c-3p, hsa-miR-615-3p, hsa-miR-518e-5p, hsa-miR-548g-5p, hsa-miR-6809-5p, hsa-miR-6884-5p, hsa-miR-17-5p, hsa-miR-3658, hsa-miR-526a-5p, hsa-miR-4482-5p, hsa-miR-183-5p,
hsa-miR-539-5p, hsa-miR-214-3p, hsa-miR-548m, hsa-miR-3919, hsa-miR-552-5p, hsa-miR-1301-3p, hsa-miR-4775, hsa-miR-4721, hsa-miR-5693, hsa-miR-5706, hsa-miR-589-5p, hsa-miR-1290, hsa-miR-9-5p, hsa-miR-6818-3p, hsa-miR-10b-5p, hsa-miR-548n, hsa-miR-631, hsa-miR-4737, hsa-miR-484, hsa-miR-7-5p, hsa-miR-15a-5p, hsa-miR-22-5p, hsa-miR-519d-3p, hsa-miR-4326, hsa-miR-4695-3p,
hsa-miR-887-5p, hsa-miR-4492, hsa-miR-4485-5p, hsa-miR-6885-3p, hsa-miR-564, hsa-miR-6784-5p, hsa-miR-665, hsa-miR-122-5p, hsa-miR-378e, hsa-miR-20a-3p, hsa-miR-146b-5p, hsa-miR-485-5p, hsa-miR-6883-5p, hsa-miR-378f, hsa-miR-7106-5p, hsa-miR-331-3p, hsa-miR-20b-5p, hsa-miR-24-1-5p, hsa-miR-30b-5p, hsa-miR-4697-3p, hsa-miR-6781-5p, hsa-miR-449a, hsa-miR-885-3p, hsa-miR-4760-5p, hsa-miR-3137,
hsa-miR-6836-3p, hsa-miR-4708-3p, hsa-miR-1228-5p, hsa-miR-4505, hsa-miR-654-5p, hsa-miR-19b-3p, hsa-miR-522-5p, hsa-miR-3140-3p, hsa-miR-1915-3p, hsa-miR-3130-5p, hsa-miR-3671, hsa-miR-29a-3p, hsa-miR-6752-5p, hsa-miR-518c-5p, hsa-miR-7977, hsa-miR-544a, hsa-miR-6764-5p, hsa-miR-548t-3p, hsa-miR-6838-5p, hsa-miR-152-3p, hsa-miR-130b-3p, hsa-miR-1304-3p, hsa-miR-4498, hsa-miR-103a-3p, hsa-miR-5001-3p,
hsa-let-7d-5p, hsa-miR-6845-3p, hsa-miR-494-3p, hsa-miR-6751-5p, hsa-miR-532-3p, hsa-miR-7162-3p, hsa-miR-6742-5p, hsa-miR-892a, hsa-miR-548aw, hsa-miR-423-5p, hsa-miR-6832-5p, hsa-miR-4641, hsa-miR-92a-2-5p, hsa-miR-6848-3p, hsa-miR-4269, hsa-miR-3133, hsa-miR-4742-5p, hsa-miR-5583-3p, hsa-miR-519a-5p, hsa-miR-25-3p, hsa-miR-4804-3p, hsa-miR-30a-5p, hsa-miR-26b-5p, hsa-miR-5580-3p, hsa-miR-1281,
hsa-miR-1253, hsa-miR-593-3p, hsa-miR-4684-5p, hsa-miR-5197-3p, hsa-miR-26a-5p, hsa-miR-6783-3p, hsa-miR-490-3p, hsa-miR-4796-3p, hsa-miR-500b-3p, hsa-miR-622, hsa-miR-7704, hsa-miR-5683, hsa-miR-520c-5p, hsa-miR-208a-5p, hsa-miR-3657, hsa-miR-93-3p, hsa-miR-4764-5p, hsa-miR-192-5p, hsa-miR-548c-3p, hsa-miR-6742-3p, hsa-miR-361-3p, hsa-miR-877-5p, hsa-miR-296-5p, hsa-miR-4795-5p, hsa-miR-93-5p,
hsa-miR-4310, hsa-miR-30c-5p, hsa-let-7b-5p, hsa-miR-548aj-5p, hsa-miR-3171, hsa-miR-148b-3p, hsa-miR-24-2-5p, hsa-miR-4519, hsa-miR-4480, hsa-miR-675-5p, hsa-miR-501-5p, hsa-miR-106a-5p, hsa-miR-548az-5p, hsa-miR-1343-3p, hsa-miR-432-3p, hsa-miR-6726-5p, hsa-miR-6890-3p, hsa-miR-218-5p, hsa-miR-657, hsa-miR-5787, hsa-miR-4777-5p, hsa-miR-4720-3p, hsa-miR-4698, hsa-miR-3120-5p, hsa-miR-1228-3p,
hsa-miR-4662a-5p, hsa-miR-6888-3p, hsa-miR-4782-5p, hsa-miR-378d, hsa-miR-7-1-3p, hsa-miR-4295, hsa-miR-223-3p, hsa-miR-32-5p, hsa-miR-514b-5p, hsa-miR-106b-5p, hsa-miR-3974, hsa-miR-1233-5p, hsa-miR-523-5p, hsa-miR-920, hsa-miR-4726-3p, hsa-miR-6734-5p, hsa-miR-541-3p, hsa-miR-513c-5p, hsa-miR-3920, hsa-miR-519c-5p, hsa-miR-1193, hsa-miR-4291, hsa-miR-363-3p, hsa-miR-7157-5p, hsa-miR-3914,
hsa-miR-3616-5p, hsa-miR-4478, hsa-miR-30c-1-3p, hsa-let-7g-5p, hsa-miR-6077, hsa-miR-766-5p, hsa-miR-7851-3p, hsa-miR-3121-3p, hsa-miR-3618, hsa-miR-3689c, hsa-miR-149-3p, hsa-miR-659-3p, hsa-miR-129-1-3p, hsa-miR-378h, hsa-miR-512-3p, hsa-miR-4436b-3p, hsa-miR-30d-5p, hsa-miR-4500, hsa-miR-762, hsa-miR-1908-5p, hsa-miR-4254, hsa-miR-4430, hsa-miR-5692a, hsa-miR-215-3p, hsa-miR-943,
hsa-miR-1273h-5p, hsa-miR-3646, hsa-miR-6736-3p, hsa-miR-16-1-3p, hsa-miR-1207-3p, hsa-miR-6858-5p, hsa-miR-4477a, hsa-miR-760, hsa-miR-301b-3p, hsa-miR-4632-5p, hsa-miR-2278, hsa-miR-20a-5p, hsa-miR-4503, hsa-miR-382-3p, hsa-miR-1-3p, hsa-miR-297, hsa-miR-375-3p, hsa-miR-6788-5p, hsa-miR-4731-5p, hsa-miR-6888-5p, hsa-miR-3152-3p, hsa-miR-193a-3p, hsa-miR-4638-5p, hsa-miR-3940-5p, hsa-miR-5047,
hsa-miR-4755-3p, hsa-miR-141-5p, hsa-miR-6735-5p, hsa-miR-7-2-3p, hsa-miR-548x-5p, hsa-miR-125b-5p, hsa-miR-593-5p, hsa-miR-520g-3p, hsa-miR-2392, hsa-miR-6829-3p, hsa-miR-3127-5p, hsa-miR-92b-3p, hsa-miR-4448, hsa-miR-455-3p, hsa-miR-188-3p, hsa-miR-5001-5p, hsa-miR-4428, hsa-miR-219b-3p, hsa-miR-377-3p, hsa-miR-378c, hsa-miR-133a-3p, hsa-miR-142-3p, hsa-miR-302f, hsa-miR-646, hsa-miR-578,
hsa-miR-4476, hsa-miR-378j, hsa-miR-92a-1-5p, hsa-miR-6839-5p, hsa-miR-660-3p, hsa-miR-4749-5p, hsa-miR-335-5p, hsa-miR-30c-2-3p, hsa-miR-3665, hsa-miR-6081, hsa-miR-4664-5p, hsa-miR-936, hsa-miR-6834-5p, hsa-miR-23b-5p, hsa-miR-1976, hsa-miR-5196-5p, hsa-miR-2276-3p, hsa-miR-6715b-5p, hsa-let-7e-5p, hsa-miR-6501-3p, hsa-miR-526b-3p, hsa-miR-548aa, hsa-miR-942-3p, hsa-miR-520d-5p, hsa-miR-890,
hsa-miR-4692, hsa-miR-874-3p, hsa-miR-6780a-5p, hsa-miR-342-5p, hsa-miR-875-3p, hsa-miR-6777-5p, hsa-miR-3652, hsa-miR-4728-5p, hsa-miR-608, hsa-miR-874-5p, hsa-miR-19a-3p, hsa-miR-6812-5p, hsa-miR-4774-3p, hsa-miR-196b-5p, hsa-miR-4421, hsa-miR-1295b-5p, hsa-miR-3609, hsa-miR-6799-5p, hsa-miR-519b-3p, hsa-miR-4660, hsa-miR-450a-5p, hsa-miR-129-5p, hsa-miR-6499-3p, hsa-miR-4669, hsa-miR-505-5p

microRNA set: spindle midzone (GO:0051233)
